Organism: Homo sapiens
Source: Harmonizome dataset GO Biological Process Annotations 2023
Set type: biological process
Association: gene-biological process associations from curated gene annotations
Measurement: association by literature curation

Genes (39):
CPSF3, CPSF6, CPSF7, CSTF3, ELAC1, ELAC2, HEXIM1, INTS12, INTS14, INTS2, INTS5, INTS6, INTS6L, INTS7, INTS8, INTS9, LIN28A, LIN28B, MBLAC1, NCBP1, NCBP2, NUDT21, PAPOLA, PNPT1, PTCD1,
RPRD1A, RPRD1B, RPRD2, SAGE1, SAGE2P, SSB, SUPV3L1, TENT4A, TENT4B, TOE1, TRNT1, TUT4, TUT7, USB1

Gene list: RNA 3'-end processing
Any process involved in forming the mature 3' end of an RNA molecule. (Gene Ontology, GO_0031123)
Link: http://amigo.geneontology.org/amigo/term/GO_0031123
